Organism: Aspergillus nidulans FGSC A4
Source: Gene Ontology annotations
Aspect: biological process
Evidence codes: IBA biological aspect of ancestor

Genes annotated directly (2):
- ANIA_02447 (protein artE): involved in, IBA
- ANIA_03445 (putative chitin synthase activator (Chs3)): involved in, IBA

GO term: mitotic division septum assembly
The assembly and arrangement of a septum that spans the plasma membrane interface between progeny cells following mitotic cytokinesis. The progeny cells that form a division septum are not able to exchange intracellular material.
Identifier: GO:0140278
Parent terms: is a division septum assembly; is a mitotic cytokinetic process
